Organism: Homo sapiens
Source: LncTarD

Positively regulated targets (1):
- EGFL7 (EGF like domain multiple 7): Clear cell renal cell carcinoma, histone modification, cell proliferation(+);cell metastasis(+);cell invasion(+); PMID 30953521

Regulator (lncRNA or gene): URRCC
